KMRC-2
Homo sapiens, Enrichr library DepMap CRISPR GeneDependency CellLines 2023

Set type: genes whose CRISPR knockout reduces the fitness of a cancer cell line
Resource: https://depmap.org/

Genes (195):
ADAT3, GNB2, PPCS, LCN10, OR2V1, COP1, SSBP3, NSMCE2, GOLGA8N, NUTM2A, FERMT2, ATXN10, CAMLG, CTC1, KRTAP10-1, KIAA1143, TIMM8A, LRRC37A2, ADH5, BNIP3, RTN3, TSEN34, ITGAV, TSPYL5, ELMO2,
GET4, TRIM43, CCDC137, PAK2, MT2A, EMC1, C19orf25, AKIRIN1, IGLON5, VPS53, C9orf78, POLR1G, DOCK7, TOR2A, SPTSSA, PARD3, CHD8, SNAP29, COG4, GET1, CERS2, PAK4, KMT5B, UQCR11, CD2BP2,
BRAT1, VPS16, FDFT1, MZT2A, SDHAF1, SAR1A, SOX10, OR6C6, OR4C46, RPP25L, MMGT1, ATP5MGL, TFAP4, UNC50, PRDM10, HNRNPA1L2, STXBP3, HMGN1, BECN1, INTS14, UFM1, KRT33A, SOCS3, KMT2D, BOLA3,
SCRN2, POTEH, GSDMA, ENDOG, ARHGAP11A, AKR1B15, JUN, LENG1, PYCR2, RBM18, BCL10, OR2T27, VCL, TRIB1, DPY30, PTTG1, EFR3A, STEAP3, RAC3, KRTAP5-3, LENG8, STK40, TEN1, RNF40, RPL41,
EHMT2, FIBCD1, ILK, IMPDH2, SYT5, DET1, AQP7, H3-4, KRTAP10-9, LRRC37B, ACOT12, SHC1, RFK, ARF1, EMC4, PPIAL4G, GJA3, SCAND1, FASN, SULT1A1, KCND3, HOXD13, RBSN, GNB1, PNKP,
PTK2, TAF1D, KRT15, HEXIM1, EIF4H, PI4KB, TP53BP2, UFC1, KRTAP9-6, HNF1B, FRAT2, LAGE3, LSM14A, POLR3D, SPTLC2, USP18, LCE1B, DPY19L2, RELA, NCKAP1, ADSS2, PXN, CDK5RAP3, RASA4, ZNF468,
H2AC7, SLC25A28, GMNN, ELOF1, RGPD4, AGAP9, H2AC25, ASNS, DPM2, ACACA, DLG5, MBTPS2, GOLGA8R, WAC, DDN, EIF5B, ZFP36L1, PFAS, NFE2L3, PDCL, SIRT3, WDR73, H1-2, TGFBRAP1, POT1,
FAM171A2, PIK3R4, PDCL3, SPANXN3, TLN1, PDS5A, MED10, NPEPPS, ASH2L, PKN2, PAX8, EXOC8, F2R, TPRKB, RAB10, PARD6B, PRKCI, TRAPPC13, WAPL, LSM12
